microRNA set: Fgf11
Species: Mus musculus
Database: miEAA, miRTarBase mature

microRNAs (1):
mmu-miR-297a-5p
